Disease: NEURODEVELOPMENTAL DISORDER WITH OR WITHOUT VARIABLE BRAIN ABNORMALITIES
Species: Rattus norvegicus
Database: Rat Genome Database disease ontology annotations
Description: A disease characterized by global developmental delay apparent from infancy or early childhood, resulting in mildly delayed walking, variably impaired intellectual development, and poor or absent speech.
Identifier: DOID:9005897
Synonyms: MAPK8IP3-related disorder; NEDBA
Parent terms: is a Neurodevelopmental Disorders
Evidence codes: ISO sequence orthology

Genes annotated directly (1):
- Mapk8ip3 (mitogen-activated protein kinase 8 interacting protein 3): ISO from OMIM; ISO from ClinVar PMID:25741868
